Phenotype: abnormal cellular respiration
Species: Schizosaccharomyces pombe
Database: PomBase single-locus phenotype annotations
Description: A cellular process phenotype observed in the vegetative growth phase of the life cycle in which cellular respiration is abnormal.
Identifier: FYPO:0000078
Synonyms: abnormal cellular respiration during vegetative growth; abnormal respiratory metabolism
Parent terms: is a cellular metabolism phenotype during vegetative growth
Child terms with annotated genes: decreased cellular respiration (15); abolished cellular respiration (3); decreased rate of cellular respiration (2); increased cellular respiration (6); abnormal respiratory electron transport (5)

Genes whose perturbation gives this phenotype (8):
- coq3 (hexaprenyldihydroxybenzoate methyltransferase Coq3): coq3delta (deletion, Other) PMID:18808426
- coq7 (ubiquinone biosynthesis protein Coq7): coq7delta (deletion, Other) PMID:18808426
- cyc1 (cytochrome c): cyc1delta (deletion, Other) PMID:18808426
- dnm1 (dynamin-related GTPase Dnm1): dnm1delta (deletion, Other) PMID:19373772
- mpa1 (protein Mpa1): mpa1delta (deletion, Other) PMID:28334955
- msp1 (dynamin family GTPase Msp1): msp1-P300S (amino_acid_mutation, Not assayed or wild type, Other) PMID:27664110
- ppr10 (protein Ppr10): ppr10delta (deletion, Other) PMID:28334955
- rrf1 (translation termination factor Rrf1): rrf1delta (deletion, cell growth assay) PMID:18782833

Further genes annotated to more specific terms (26):
ptc4, sod2, mrh5, git3, mgr3, yta12, pgr1, mic10, gpa2, mmd1, php2, mic19, mic26, pka1, sty1, tsf1, mtf2, coq8, mic60, lon1, bot1, fxn1, ppr2, mmc1, yme1,
qtr2
